# Noc1p-Noc2p complex

Organism: Homo sapiens
Source: Gene Ontology annotations
Aspect: cellular component
Evidence codes: IBA biological aspect of ancestor; IEA electronic annotation

A heterodimer associated with 90S and 66S preribosomes. Predominantly, but not exclusively, nucleolar; involved in ribosomal large subunit biogenesis.

Genes annotated directly (2):
- CASP8 (caspase 8): part of, IEA
- NOC2L (NOC2 like nucleolar associated transcriptional repressor): part of, IBA

Identifier: GO:0030690
Parent terms: is a Noc complex; part of 90S preribosome; part of preribosome, large subunit precursor
